microRNA set: positive regulation of protein oligomerization (GO:0032461)
Species: Homo sapiens
Database: miEAA, GO Annotations indirect mature

microRNAs (2):
hsa-miR-146a-5p hsa-miR-1-3p
